Organism: Homo sapiens
Source: Probes & Drugs

Targets (4):
- FLT3 (fms related receptor tyrosine kinase 3): biochemical pActivity 9.15
- FLT4 (fms related receptor tyrosine kinase 4): biochemical pActivity 7.06
- KDR (kinase insert domain receptor): biochemical pActivity 7.69
- KIT (KIT proto-oncogene, receptor tyrosine kinase): biochemical pActivity 8.14

Compound: PD081055
